# Lip and oral cavity cancer

Organism: Homo sapiens
Source: Enrichr library Rare Diseases AutoRIF Gene Lists
Set type: genes associated with a disease
Resource: https://amp.pharm.mssm.edu/geneshot/

Genes (264):
LGALS1 SUMO1 CKAP4 MAF CD2 MITF CAD FASLG FOXP3 OSCAR TP53 PDGFRB WNT9B DAPK1 POMC RECK DDX60 BRAF EIF3E MYB PTEN ERCC1 PML TP63 RAB2A
MYOD1 JUNB ACCS ATF1 NOTO F2 S100A7 PIP FOXG1 TLR5 STAT3 BOLL CCL2 FAS FGFR1 SSX1 EGFR ABO ITGB4 C7 POLK CASP8 NMS LPA PTS
CLDN1 ADM CD207 JUND PRKN TP73 CXCR4 EDA IL2RA RHO ETV6 KRT6B CASP3 RET BCR MIF JAK2 ERCC5 KRT16 IDE FGF2 MLANA BCL2 IL10 AXIN2
WNT8A FGFR2 ANXA1 MKI67 EPCAM SGPL1 NTRK3 CD163 FH MMP2 CDKN2A STATH S100A6 ACE RAN LARS1 CCNB1 MAK STAT5A C3 TNN DDAH2 VEGFC MGP SRC
NAT2 KRT20 MARCO MCC TTF1 MARS1 BAAT HLA-G CD34 KRT6A HLA-A POR PDGFRA WNT5A NF1 DSP MPO MSC MMP9 KDR HAT1 TGFB1 C2 FGFR3 AXIN1
AARS1 SLC2A1 APOD ICAM1 CITED1 WNT3 NNT HPD RBL2 MMP26 SELL VEGFA GAN PAK1 CD99 RASSF1 NMU INHA VIP AGA CD83 ALK CDH1 LAT CXCL12
BMPR2 PRB2 KRT17 NGFR DUSP1 GSK3B MVD NUMB MDM2 GFAP MUC4 KY PDRG1 MYOG CDKN1A APEX1 SCD STS DTNB SRI NODAL STAG2 HIF1A ESD POLE
MOK MUC1 NANOG COIL FOSB SGPP1 MMP7 APC PDPN MYC ASNS WNT11 ERBB2 WNT3A MAL SOX10 LGALS3 MMP1 PTGS2 REN EWSR1 CFP PALM MLH1 HP
LIPA F3 CD79A KL GSTM1 SPHK2 LAMC2 DST CCND1 HDAC2 CD4 CDKN1B UCHL1 ADA BID HLA-B KRT5 TARS1 ACTA2 CEACAM5 BCL6 SOX2 MTOR CD44 CD1A
SDC1 CD5 SLN MMUT RHOA DNMT1 ARC RAD51 ARPC5 AFP MMP10 SAG DMAP1 CHIA PRL HLA-E MSH2 CCS HDAC1 BAX PCNA INVS PDF LIF SPHK1
KIT FOS SALL4 MMP3 PPP1R1B ESR1 SS18 SGPP2 CD68 POLI BAD GAL TES DNMT3B
